thymidylate synthase activity
Macaca mulatta, Gene Ontology annotations

Catalysis of the reaction: 5,10-methylenetetrahydrofolate + dUMP = 7,8-dihydrofolate + thymidylate.

Identifier: GO:0004799
Parent terms: is a 5,10-methylenetetrahydrofolate-dependent methyltransferase activity
Aspect: molecular function
Evidence codes: IBA biological aspect of ancestor; IEA electronic annotation

Genes annotated directly (1):
- TYMS (thymidylate synthetase): enables, IEA; IBA
